Relations of Homo sapiens AUNIP in curated interaction databases, through Pathway Commons

AUNIP interacts with AURKA (IntAct/BioGRID) [PMID 20596670, 26186194, 28514442, 33961781]; C14orf119 (IntAct/BioGRID) [PMID 32296183]; DR1 (IntAct) [PMID 32814053]; ELAVL1 (BioGRID) [PMID 19322201]; FGFR3 (IntAct) [PMID 32814053]; GRB2 (IntAct/BioGRID) [PMID 25814554]; GSN (IntAct) [PMID 32814053]; GTF3C3 (IntAct) [PMID 32814053]; HRAS (IntAct) [PMID 32814053]; NIN (BioGRID) [PMID 20596670]; NXF1 (IntAct/BioGRID) [PMID 32296183]; PDCD1LG2 (BioGRID) [PMID 33961781]; PIK3R3 (IntAct/BioGRID) [PMID 25814554]; PIP (BioGRID) [PMID 33961781]; PRKAB2 (IntAct/BioGRID) [PMID 32296183]; PRMT6 (BioGRID) [PMID 23455924]; RPL26L1 (BioGRID) [PMID 33961781]; TRIM68 (IntAct/BioGRID) [PMID 28514442, 33961781].